delayed skeletal muscle regeneration
Mus musculus, Mouse Genome Informatics, Mammalian Phenotype annotations of single-gene genotypes

late onset of the renewal, repair, and/or regrowth of skeletal muscle tissue following injury or disease

Identifier: MP:0031328
Parent terms: is a abnormal skeletal muscle regeneration; is a delayed muscle regeneration

Genes whose perturbation gives this phenotype (7):
- Trim32 (tripartite motif-containing 32): Trim32<tm1Hdin>/Trim32<tm1Hdin> PMID:22299041
- Popdc1 (popeye domain cAMP effector 1): Popdc1<tm1Tbd>/Popdc1<tm1Tbd> PMID:11839816
- Snhg15 (small nucleolar RNA host gene 15): Snhg15<tm1Nju>/Snhg15<tm1Nju> PMID:32483152
- Lemd2 (LEM domain containing 2): Lemd2<Gt(DD0639)Wtsi>/Lemd2<+> PMID:25790465
- Dcaf6 (DDB1 and CUL4 associated factor 6): Dcaf6<tm1.1Ntuy>/Dcaf6<tm1.1Ntuy> PMID:26430214
- Ano5 (anoctamin 5): Ano5<tm1Lrk>/Ano5<tm1Lrk> PMID:26911675
- Myod1 (myogenic differentiation 1): Myod1<tm1Ahb>/Myod1<tm1Ahb> PMID:17028574
